# NFE2 (nuclear factor, erythroid 2)

Organism: Homo sapiens
Source: TransmiR v3, literature

Activated microRNAs (2):
- hsa-mir-423: ARPE-19, Luciferase reporter assay; PMID 28411267, 31455213
- hsa-mir-196b: PMID 24608802
